# ATP levels reduced

Organism: Caenorhabditis elegans
Source: WormBase phenotype annotations

Animals exhibit a decrease in the cellular levels of Adenosine-5'-triphosphate (ATP), compared to control. ATP is a nucleotide that plays a versatile role in cell biology.

Genes whose perturbation gives this phenotype (33):
- cox-5B (COX5B-domain-containing protein): (RNAi) WBPaper00031649
- cyc-1 (Cytochrome c domain-containing protein): (RNAi) WBPaper00031649
- wrn-1 (ATP-dependent helicase wrn-1): (allele) WBPaper00041652
- coq-1 (All trans-polyprenyl-diphosphate synthase PDSS1): (RNAi) WBPaper00036704
- sin-3 (Paired amphipathic helix protein sin-3): (allele) WBPaper00055902
- mir-124 (ncRNA): (allele) WBPaper00041652
- sdhd-1 (Putative succinate dehydrogenase): (RNAi) WBPaper00040490
- T14B4.19 (Tantalus domain-containing protein): (allele) WBPaper00065364
- C29E6.8 (ncRNA): (allele) WBPaper00041652
- fbxl-3 (Putative RNA-binding protein EEED8.10): (allele) WBPaper00044205
- argn-1 (Arginase): (allele) WBPaper00059575
- ints-6 (VWFA domain-containing protein): (RNAi) WBPaper00032903
- dys-1 (Dystrophin;Dystrophin-1): (allele) WBPaper00064747
- mev-1 (Succinate dehydrogenase cytochrome b560 subunit, mitochondrial): (RNAi) WBPaper00041842; (RNAi) WBPaper00040490
- hsp-6 (Heat shock protein hsp-6): (RNAi) WBPaper00028954
- prmt-1 (Protein arginine N-methyltransferase 1): (allele) WBPaper00050551
- F48E8.3 (fumarate reductase (NADH)): (RNAi) WBPaper00040490
- isp-1 (Cytochrome b-c1 complex subunit Rieske, mitochondrial): (allele) WBPaper00045263
- pink-1 (Serine/threonine-protein kinase pink-1, mitochondrial): (allele) WBPaper00044205
- F26E4.14 (ncRNA): (RNAi) WBPaper00031649
- atp-3 (Oligomycin sensitivity conferral protein): (RNAi) WBPaper00031649; (RNAi) WBPaper00041842
- nuo-6 (NADH dehydrogenase): (allele) WBPaper00045263
- frh-1 (Frataxin, mitochondrial): (RNAi) WBPaper00041842
- T02H6.11 (Cytochrome b-c1 complex subunit 7): (RNAi) WBPaper00032903
- drp-1 (Dynamin-1-like protein drp-1): (allele) WBPaper00044205
- sdha-2 (Succinate dehydrogenase): (RNAi) WBPaper00040490
- phb-2 (Mitochondrial prohibitin complex protein 2): (RNAi) WBPaper00035277
- daf-16 (Forkhead box protein O): (RNAi) WBPaper00041842
- rol-6 (Cuticle collagen rol-6): (allele) WBPaper00065364
- sdhb-1 (Succinate dehydrogenase): (RNAi) WBPaper00040490
- utp-20 (DRIM domain-containing protein): (allele) WBPaper00041652
- phb-1 (Mitochondrial prohibitin complex protein 1): (RNAi) WBPaper00035277
- trpa-1 (Ion transport domain-containing protein;Transient receptor potential cation channel subfamily A member 1 homolog): (allele) WBPaper00041652

Identifier: WBPhenotype:0001575
Parent terms: is a ATP levels variant
